DEFB4A (Homo sapiens): relations recorded in curated interaction databases

DEFB4A interacts with CCR6 (HPRD) [PMID 11714836]; KCNA3 (BioGRID) [PMID 25944908]; TLR4 (HPRD) [PMID 12411706]; ZMPSTE24 (IntAct/BioGRID) [PMID 28514442, 33961781].